response to nutrient
Gallus gallus, Gene Ontology annotations

Any process that results in a change in state or activity of a cell or an organism (in terms of movement, secretion, enzyme production, gene expression, etc.) as a result of a nutrient stimulus.

Identifier: GO:0007584
Synonyms: response to nutrients
Parent terms: is a response to nutrient levels; is a response to chemical
Child terms with annotated genes: cellular response to nutrient (16); response to vitamin (19); behavioral response to nutrient (1)
Aspect: biological process
Evidence codes: IBA biological aspect of ancestor

Genes annotated directly (1):
- BCKDHB (branched chain keto acid dehydrogenase E1 subunit beta): involved in, IBA

Further genes annotated to more specific terms (27):
GAS6, VDR, PIM1, FES, PLD1, BMT2, NCOA3, SPP1, SFRP1, FOLR1, OGT, ALB, POSTN, RPS6KB1, HLCS, KYNU, MLXIPL, FOLR3, CYP24A1, RBP4, A0A8V0ZSH6, KAT2B, ALPL, MTOR, BGLAPL,
NFKBIZ, BGLAP
